Transcription factor: THAP6 (THAP domain containing 6)
Species: Homo sapiens
Database: ChEA3 tissue library, brain
Content: genes co-expressed with the factor in samples of this tissue

Co-expressed genes (300):
SLFN12L, TCF23, OLA1P3, MCOLN3, RP11-307A17.2, KCNK6, KLF8, PTBP2, RDH16, TECRL, TNFRSF9, SLC5A1, PDE6A, POTEC, LINC02898, RP11-568K15.1, ZC3H11D, DYNAP, NIBAN3, EIF4E, ANKRD10, PARP15, GALR1, CCDC150, CYSLTR1,
CAPZA1, SACK1F, LCLAT1, ARHGAP15, ZNF662, REXO1L1P, EFCAB3, CFAP69, MMS22L, HTN1, AP002962.1, CNOT9, ANKLE1, ZNF286A, IKZF3, RP11-749H20.3, TOGARAM2, TOR1AIP2, FBXO48, TMEM236, CCDC169, MCTP2, HCAR1, TRA2A, RP11-153M7.3,
SPATA6L, F2RL3, LDHAL6CP, ATP8B3, DELEC1, FCRL5, THUMPD1, NHSL1, PTPN7, TMEM212, CTD-2554C21.2, HTN3, GGT6, KCNE4, EYS, LRRC74B, CSNK1A1, PAN3, SRSF6, RP5-1000K24.2, CTCFL, OTUD6A, TEX35, HELB, NANOG,
TMEM154, ACSM2A, AKR1B15, PDS5B, KLRD1, PCDHGA1, HTRA4, AC008072.1, TLK1, C1orf56, NXNL2, GADL1, STRN3, ASB4, DCLRE1C, TCAF2, IAH1, RSPRY1, ARID2, SPN, NECTIN4, SAR1A, PKD1L2, CASP14, ZNF471,
KIR3DX1, UGT1A1, CHP1, MRPL42, CENPC, TRAPPC3L, CPN2, MCOLN2, MTF2, OCLN, ZNF665, CRX, RP1-76C18.1, PPP1CB, ATP10B, CLLU1, RP4-635E18.9, C5AR2, PGBD2, TIGD1, RP11-572P18.1, GNAI3, HSD17B2, OR4A14P, ACSM2B,
ZNF518B, SET, WTAP, ADH4, KCNA7, TMEM33, RO60, RP11-386I23.1, PNPLA5, RP11-169L17.3, NUP107, PRRG4, SULT1C5P, TPH2, ETNK1, TMC2, UGT2A1, DAAM1, C4BPB, TSPAN10, DUOX2, NCMAP, XDH, CBR4, CEACAM1,
ALPK1, MDM4, EYA3, PATE4, CLEC4E, SEC14L6, NUGGC, TMEM105, C4orf36, ANKRD20A19P, NUSAP1, CCAR1, AL365202.1, MYLK3, G6PC1, ZNF835, RANBP17, TMPRSS4, CCDC122, LSM12, ASB3, CYP1A2, KYNU, SHISAL2A, RAP2C,
RP11-453N18.1, MARCKSL1P2, AMD1P4, CATSPERB, WHAMMP3, GCSAML, TMEM209, RGPD5, FCN1, RP11-646I6.3, TRIM59, ZNF891, SLC25A45, CYP4F8, CCL28, ZNF716, EFHC1, SULT2A1, RASEF, ANP32E, ZNF714, CASP10, ZNF674, SLC30A2, MTPAP,
TMEM182, XRRA1, XKR9, PCDHA4, HTR3B, TRIM72, L2HGDH, LGSN, ORC4, BARD1, SOX11, SNRPGP10, OPHN1, BSND, LILRA2, DENND2C, ACTR3C, POU5F2, SARNP, SFT2D2, GIPR, BTBD19, IYD, PLA2G4D, REV3L,
TAS2R42, FAM76A, RP11-385J1.3, ZNF814, SKIL, MRLN, RRM1, TAF7, RP11-229P13.2, ZNF587, ADGRE2, CKS2, PTGIR, RP11-455G16.1, LHFPL5, ZNF969P, SLC22A25, MORC4, CTC-281F24.3, IL12RB1, SPMIP7, CA5B, NUDT19, LCOR, CEP95,
EPPIN, TLCD2, CTC-359D24.3, WFDC1, DSG3, IGDCC4, NDC80, ZNF660, MORN3, ASTN2, CHD1, ACOT11, PXMP4, ZNF599, MYOM3, APOL4, ADGRD2, STAG3L3, C18orf54, GLB1L3, INSL6, WDPCP, SRSF3, PCBD2, NBPF14,
GTF2IP7, USHBP1, SIGLEC10, POLR2J3, EFCAB5, TBC1D32, CNKSR3, MMADHC, RPL7, CDKAL1, GBP4, ITGB3BP, RP11-286N22.8, SRSF10, NLRP12, SERPINA10, DNTTIP2, ABO, CLN5, NPFFR1, TBL1XR1, UBE2Q2P1, TAC4, POGLUT1, CASP2
